Organism: Drosophila melanogaster
Source: FlyEnrichr library GO Biological Process GeneRIF Predicted zscore
Set type: genes predicted for the term from their co-expression with genes already linked to it

Genes (62):
- 18w (18 wheeler)
- Acn (Acinus)
- Ada2a (transcriptional Adaptor 2a)
- AGO1 (Argonaute-1)
- alpha-Cat (alpha Catenin)
- Cap-H2 (Chromosome associated protein H2)
- ci (cubitus interruptus)
- Cirl (Calcium-independent receptor for alpha-latrotoxin)
- CtBP (C-terminal Binding Protein)
- DCP2 (Decapping protein 2)
- DIP2 (DISCO Interacting Protein 2)
- disp (dispatched)
- dlp (dally-like)
- drl (derailed)
- ec (echinus)
- EcR (Ecdysone receptor)
- ed (echinoid)
- emc (extra macrochaetae)
- Eph (Eph receptor tyrosine kinase)
- Ephrin (ephrin)
- esn (espinas)
- exd (extradenticle)
- Fak (Focal adhesion kinase)
- Fas3 (Fasciclin 3)
- fj (four-jointed)
- fra (frazzled)
- ft (fat)
- fz (frizzled)
- fz2 (frizzled 2)
- hbs (hibris)
- heph (hephaestus)
- Inx2 (Innexin 2)
- jing (jing)
- jumu (jumeau)
- kug (kugelei)
- N (Notch)
- Nipped-A (Nipped-A)
- Nrx-IV (Neurexin IV)
- PlexA (Plexin A)
- PlexB (Plexin B)
- pod1 (pod1 coronin)
- pon (partner of numb)
- Psi (P-element somatic inhibitor)
- Ptp69D (Protein tyrosine phosphatase 69D)
- pzg (putzig)
- robo2 (roundabout 2)
- sd (scalloped)
- sdk (sidekick)
- Sema2b (Semaphorin 2b)
- shg (shotgun)
- sinu (sinuous)
- Src42A (Src oncogene at 42A)
- stan (starry night)
- tara (taranis)
- TBPH (TAR DNA-binding protein-43 homolog)
- Toll-7 (Toll-7)
- Tollo (tollo)
- trn (tartan)
- uif (uninflatable)
- unc-5 (unc-5)
- wg (wingless)
- Wnt5 (Wnt oncogene analog 5)

Gene set: axon guidance (GO:0007411)
